Organism: Homo sapiens
Source: KEA3, NetworKIN library
Content: substrates predicted by NetworKIN

Predicted substrates (86):
- LRP6 (LDL receptor related protein 6)
- CPAP (centrosome assembly and centriole elongation protein)
- YWHAZ (tyrosine 3-monooxygenase/tryptophan 5-monooxygenase activation protein zeta)
- CSNK1D (casein kinase 1 delta)
- EP300 (EP300 lysine acetyltransferase)
- PPP1R1B (protein phosphatase 1 regulatory inhibitor subunit 1B)
- CETN2 (centrin 2)
- CSN1S1 (casein alpha s1)
- NR1D1 (nuclear receptor subfamily 1 group D member 1)
- PER1 (period circadian regulator 1)
- DVL2 (dishevelled segment polarity protein 2)
- VIPR2 (vasoactive intestinal peptide receptor 2)
- NEDD1 (NEDD1 gamma-tubulin ring complex targeting factor)
- ALMS1 (ALMS1 centrosome and basal body associated protein)
- OFD1 (OFD1 centriole and centriolar satellite protein)
- NEFL (neurofilament light chain)
- BID (BH3 interacting domain death agonist)
- PCM1 (pericentriolar material 1)
- TP53 (tumor protein p53)
- CAMK2D (calcium/calmodulin dependent protein kinase II delta)
- CEP152 (centrosomal protein 152)
- TUBGCP3 (tubulin gamma complex component 3)
- CNTRL (centriolin)
- DCTN2 (dynactin subunit 2)
- VANGL1 (VANGL planar cell polarity protein 1)
- AXIN1 (axin 1)
- CLIP2 (CAP-Gly domain containing linker protein 2)
- NFIL3 (nuclear factor, interleukin 3 regulated)
- CEP135 (centrosomal protein 135)
- APC (APC regulator of Wnt signaling pathway)
- AURKA (aurora kinase A)
- KCNIP3 (potassium voltage-gated channel interacting protein 3)
- CDC25A (cell division cycle 25A)
- MAP2 (microtubule associated protein 2)
- CEP76 (centrosomal protein 76)
- BHLHE41 (basic helix-loop-helix family member e41)
- CSNK1E (casein kinase 1 epsilon)
- CLOCK (clock circadian regulator)
- PLK4 (polo like kinase 4)
- CEP57 (centrosomal protein 57)
- PRKAR2B (protein kinase cAMP-dependent type II regulatory subunit beta)
- PER2 (period circadian regulator 2)
- DYNC1I2 (dynein cytoplasmic 1 intermediate chain 2)
- CDC25C (cell division cycle 25C)
- DVL3 (dishevelled segment polarity protein 3)
- CTNND1 (catenin delta 1)
- PCNT (pericentrin)
- NINL (ninein like)
- CEP164 (centrosomal protein 164)
- PACS1 (phosphofurin acidic cluster sorting protein 1)
- EIF6 (eukaryotic translation initiation factor 6)
- CEP41 (centrosomal protein 41)
- OCLN (occludin)
- HAUS7 (HAUS augmin like complex subunit 7)
- FOXO1 (forkhead box O1)
- SIRT1 (sirtuin 1)
- CTNNB1 (catenin beta 1)
- TUBGCP6 (tubulin gamma complex component 6)
- OPRD1 (opioid receptor delta 1)
- CEP72 (centrosomal protein 72)
- PLK1 (polo like kinase 1)
- PPP2R1A (protein phosphatase 2 scaffold subunit Aalpha)
- CRY1 (cryptochrome circadian regulator 1)
- SP1 (Sp1 transcription factor)
- CKAP5 (cytoskeleton associated protein 5)
- MYC (MYC proto-oncogene, bHLH transcription factor)
- GLI3 (GLI family zinc finger 3)
- CLASP1 (cytoplasmic linker associated protein 1)
- GLI1 (GLI family zinc finger 1)
- CDK5RAP2 (CDK5 regulatory subunit associated protein 2)
- GLI2 (GLI family zinc finger 2)
- MDM4 (MDM4 regulator of p53)
- CAMK2B (calcium/calmodulin dependent protein kinase II beta)
- RORA (RAR related orphan receptor A)
- PRKD2 (protein kinase D2)
- TACC1 (transforming acidic coiled-coil containing protein 1)
- YWHAB (tyrosine 3-monooxygenase/tryptophan 5-monooxygenase activation protein beta)
- CEP43 (centrosomal protein 43)
- PPP1R14A (protein phosphatase 1 regulatory inhibitor subunit 14A)
- NEK2 (NIMA related kinase 2)
- CSNK1G1 (casein kinase 1 gamma 1)
- DYNC1H1 (dynein cytoplasmic 1 heavy chain 1)
- CEP192 (centrosomal protein 192)
- KAT6B (lysine acetyltransferase 6B)
- YWHAQ (tyrosine 3-monooxygenase/tryptophan 5-monooxygenase activation protein theta)
- AXIN2 (axin 2)

Kinase: CK1epsilon
